adult serotonergic ALP neuron
Drosophila melanogaster, Alliance of Genome Resources curated wild-type expression

Serotonergic neuron whose cell body is located in the anterior lateral protocerebrum. There are two to three cells in this cluster.

Identifier: FBbt:00047325
Synonyms: adult serotonergic anterior lateral protocerebrum neuron; adult serotonergic AP neuron; serotonergic anterior protocerebrum neuron
Parent terms: is a adult serotonergic neuron; is a adult CNS neuron

Genes expressed here (2):
- Trhn (Tryptophan hydroxylase neuronal): (adult stage, in situ reporter) PMID:27936023
- ple (pale): (adult stage, in situ reporter) PMID:27936023
